TSEN54
Homo sapiens, miEAA, NPInter mature

microRNAs (30):
hsa-miR-1200, hsa-miR-3183, hsa-miR-346, hsa-miR-324-3p, hsa-miR-520a-3p, hsa-miR-27b-3p, hsa-miR-223-3p, hsa-miR-1224-3p, hsa-miR-506-3p, hsa-miR-491-3p, hsa-miR-525-3p, hsa-miR-2276-3p, hsa-miR-27a-3p, hsa-miR-151b, hsa-miR-3202, hsa-miR-1913, hsa-miR-1910-5p, hsa-miR-214-3p, hsa-miR-2115-3p, hsa-miR-1914-3p, hsa-miR-22-3p, hsa-miR-593-3p, hsa-miR-130a-3p, hsa-miR-331-3p, hsa-miR-3184-3p,
hsa-miR-124-3p, hsa-miR-761, hsa-miR-151a-3p, hsa-miR-20b-3p, hsa-miR-423-5p
